Organism: Danio rerio
Source: Alliance of Genome Resources disease annotations
Evidence codes: IEA electronic annotation; TAS traceable author statement

Associated genes (10):
- fer1l4 (fer-1 like family member 4): implicated via orthology, IEA based on fer-1 (Cel)
- dysf: implicated via orthology, IEA based on fer-1 (Cel)
- trip4 (thyroid hormone receptor interactor 4): implicated via orthology, IEA based on TRIP4 (Hsa)
- sgcg (sarcoglycan, gamma): implicated via orthology, IEA based on Sgcg (Mmu)
- otofa (otoferlin a): implicated via orthology, IEA based on fer-1 (Cel)
- myofl (myoferlin like): implicated via orthology, IEA based on fer-1 (Cel)
- myof (myoferlin): implicated, TAS PMID:31297131 | implicated via orthology, IEA based on fer-1 (Cel)
- fkrp (fukutin related protein): implicated via orthology, IEA based on FKRP (Hsa)
- gsr (glutathione-disulfide reductase): implicated via orthology, IEA based on GLR1 (Sce)
- fer1l6 (fer-1 like family member 6): implicated via orthology, IEA based on fer-1 (Cel)

Further genes annotated to more specific terms (77):
- popdc1 (popeye domain cAMP effector 1)
- anxa11a (annexin A11a)
- jag2a (jagged canonical Notch ligand 2a)
- zmp:0000000930 (zmp:0000000930)
- lama2 (laminin subunit alpha 2)
- hnrnpdl (heterogeneous nuclear ribonucleoprotein D like)
- mtap (methylthioadenosine phosphorylase)
- trappc11 (trafficking protein particle complex subunit 11)
- hnrnpa1a (heterogeneous nuclear ribonucleoprotein A1a)
- ldb3a (LIM domain binding 3a)
- ttn.1 (titin, tandem duplicate 1)
- dnajb5 (DnaJ heat shock protein family (Hsp40) member B5)
- trim3b (tripartite motif containing 3b)
- tnfa (tumor necrosis factor a (TNF superfamily, member 2))
- pomgnt2 (protein O-linked mannose N-acetylglucosaminyltransferase 2 (beta 1,4-))
- tnfb (tumor necrosis factor b (TNF superfamily, member 2))
- trim2a (tripartite motif containing 2a)
- myot (myotilin)
- hmgcra (3-hydroxy-3-methylglutaryl-CoA reductase a)
- dnajb13 (DnaJ heat shock protein family (Hsp40) member B13)
- dnajb6b (DnaJ heat shock protein family (Hsp40) member B6b)
- capn3a (calpain 3a, (p94))
- desmb (desmin b)
- pomgnt1 (protein O-linked mannose N-acetylglucosaminyltransferase 1 (beta 1,2-))
- popdc3 (popeye domain cAMP effector 3)
- tcap (titin-cap (telethonin))
- poglut1 (protein O-glucosyltransferase 1)
- inpp5ka (inositol polyphosphate-5-phosphatase Ka)
- dnajb1b (DnaJ heat shock protein family (Hsp40) member B1b)
- sgcb (sarcoglycan, beta (dystrophin-associated glycoprotein))
- anxa11b (annexin A11b)
- inpp5kb (inositol polyphosphate-5-phosphatase Kb)
- tnpo3 (transportin 3)
- lmnl3 (lamin L3)
- zgc:136908 (zgc:136908)
- trim32 (tripartite motif containing 32)
- lims2 (LIM zinc finger domain containing 2)
- dnajb6a (DnaJ heat shock protein family (Hsp40) member B6a)
- msi1b (musashi RNA binding protein 1b)
- sgca (sarcoglycan, alpha)
- pomt2 (protein-O-mannosyltransferase 2)
- msi2a (musashi RNA-binding protein 2a)
- hnrnpaba (heterogeneous nuclear ribonucleoprotein A/Ba)
- ano5b (anoctamin 5b)
- vcp (valosin containing protein)
- vdra (vitamin D receptor a)
- gmppb (GDP-mannose pyrophosphorylase B)
- sgcd (sarcoglycan, delta (dystrophin-associated glycoprotein))
- fktn (fukutin)
- plecb (plectin b)
- dnajb2 (DnaJ heat shock protein family (Hsp40) member B2)
- vdrb (vitamin D receptor b)
- capn3b (calpain 3b)
- egf (epidermal growth factor)
- snupn (snurportin 1)
- pomt1 (protein-O-mannosyltransferase 1)
- ttn.2 (titin, tandem duplicate 2)
- hnrnpa1b (heterogeneous nuclear ribonucleoprotein A1b)
- lmnb2 (lamin B2)
- hmgcrb (3-hydroxy-3-methylglutaryl-CoA reductase b)
- dnajb1a (DnaJ heat shock protein family (Hsp40) member B1a)
- pleca (plectin a)
- hnrnpa3 (heterogeneous nuclear ribonucleoprotein A3)
- zgc:112962 (zgc:112962)
- psmc5 (proteasome 26S subunit, ATPase 5)
- msi2b (musashi RNA-binding protein 2b)
- crppa (CDP-L-ribitol pyrophosphorylase A)
- dag1 (dystroglycan 1)
- pomk (protein O-mannose kinase)
- lmna (lamin A)
- lmnb1 (lamin B1)
- jag2b (jagged canonical Notch ligand 2b)
- ano5a (anoctamin 5a)
- desma (desmin a)
- trim2b (tripartite motif containing 2b)
- dnajb4 (DnaJ heat shock protein family (Hsp40) member B4)
- cav3 (caveolin 3)

Disease: limb-girdle muscular dystrophy
A muscular dystrophy that is characterized by weakening of the muscles of the hip and shoulders which comprise the limb girdle muscles.
Identifier: DOID:11724
Synonyms: Erb's muscular dystrophy; Leyden-Mbius muscular dystrophy; limb-girdle muscular dystrophies; Limb-Girdle Syndrome; myopathic limb-girdle syndrome
Parent terms: is a muscular dystrophy
Child terms with annotated genes: inclusion body myopathy with Paget disease of bone and frontotemporal dementia (15); congenital muscular dystrophy with cataracts and intellectual disability (2); diaphyseal medullary stenosis with malignant fibrous histiocytoma (1); epidermolysis bullosa simplex with muscular dystrophy (2); autosomal dominant limb-girdle muscular dystrophy (22); autosomal recessive limb-girdle muscular dystrophy (46)
